Set: ddb1
Species: Homo sapiens
Database: Harmonizome dataset GeneRIF Biological Term Annotations
Description: damage-specific DNA binding protein 1, 127kDa. The protein encoded by this gene is the large subunit (p127) of the heterodimeric DNA damage-binding (DDB) complex while another protein (p48) forms the small subunit. This protein complex functions in nucleotide-excision repair and binds to DNA following UV damage. Defective activity of this complex causes the repair defect in patients with xeroderma pigmentosum complementation group E (XPE) - an autosomal recessive disorder characterized by photosensitivity and early onset of carcinomas. However, it remains for mutation analysis to demonstrate whether the defect in XPE patients is in this gene or the gene encoding the small subunit. In addition, Best vitelliform mascular dystrophy is mapped to the same region as this gene on 11q, but no sequence alternations of this gene are demonstrated in Best disease patients. The protein encoded by this gene also functions as an adaptor molecule for the cullin 4 (CUL4) ubiquitin E3 ligase complex by facilitating the binding of substrates to this complex and the ubiquitination of proteins. [provided by RefSeq, May 2012] (NCBI Entrez Gene Database, 1642)
Set type: biological term
Association: gene-biological term associations from literature-supported statements describing functions of genes
Measurement: association by literature curation

Genes (28):
- AKT1 (AKT serine/threonine kinase 1)
- BCL2 (BCL2 apoptosis regulator)
- CDH1 (cadherin 1)
- CDT1 (chromatin licensing and DNA replication factor 1)
- COP1 (COP1 E3 ubiquitin ligase)
- COPS8 (COP9 signalosome subunit 8)
- CRBN (cereblon)
- CUL4A (cullin 4A)
- CUL4B (cullin 4B)
- DCAF1 (DDB1 and CUL4 associated factor 1)
- DCAF12L1 (DDB1 and CUL4 associated factor 12 like 1)
- DCAF12L2 (DDB1 and CUL4 associated factor 12 like 2)
- DCAF8L1 (DDB1 and CUL4 associated factor 8 like 1)
- DDB1 (damage specific DNA binding protein 1)
- DDB2 (damage specific DNA binding protein 2)
- DET1 (DET1 partner of COP1 E3 ubiquitin ligase)
- DLC1 (DLC1 Rho GTPase activating protein)
- ERCC8 (ERCC excision repair 8, CSA ubiquitin ligase complex subunit)
- FBXW5 (F-box and WD repeat domain containing 5)
- FOXO3 (forkhead box O3)
- HDAC1 (histone deacetylase 1)
- JUN (Jun proto-oncogene, AP-1 transcription factor subunit)
- RBX1 (ring-box 1)
- RECQL (RecQ like helicase)
- STAT1 (signal transducer and activator of transcription 1)
- TP73 (tumor protein p73)
- UNG (uracil DNA glycosylase)
- WDR1 (WD repeat domain 1)
